Organism: Bos taurus
Source: Gene Ontology annotations
Aspect: biological process
Evidence codes: IEA electronic annotation; ISS sequence or structural similarity

Genes annotated directly (1):
- PLPP6 (phospholipid phosphatase 6): involved in, ISS; IEA

GO term: farnesyl diphosphate catabolic process
The chemical reactions and pathways resulting in the breakdown of farnesyl diphosphate.
Identifier: GO:0045339
Synonyms: farnesyl diphosphate breakdown; farnesyl diphosphate catabolism; farnesyl diphosphate degradation
Parent terms: is a phospholipid catabolic process; is a terpenoid catabolic process; is a farnesyl diphosphate metabolic process
